# protein localization to membrane

Organism: Rattus norvegicus
Source: Gene Ontology annotations
Aspect: biological process
Further genes annotated only to more specific terms: 336
Evidence codes: IBA biological aspect of ancestor; IDA direct assay; IEA electronic annotation; IMP mutant phenotype; ISO sequence orthology; ISS sequence or structural similarity

A process in which a protein is transported to, or maintained in, a specific location in a membrane.

Genes annotated directly (9):
- Nmt1 (N-myristoyltransferase 1): involved in, IBA; IEA; ISO
- Hps6 (HPS6, biogenesis of lysosomal organelles complex 2 subunit 3): involved in, IBA; ISO
- Crk (CRK proto-oncogene, adaptor protein): involved in, IMP PMID:12198159
- Tm9sf1 (transmembrane 9 superfamily member 1): involved in, IBA
- Tm9sf4 (transmembrane 9 superfamily member 4): involved in, IBA
- Tm9sf2 (transmembrane 9 superfamily member 2): involved in, IBA
- Tiam1 (TIAM Rac1 associated GEF 1): involved in, IMP PMID:18930714
- Stx1b (syntaxin 1B): involved in, IDA (has input Stxbp1) PMID:12093152
- Stx1a (syntaxin 1A): involved in, IDA (has input Stxbp1) PMID:12093152

Genes annotated directly: involved in, IEA (5):
Itgb1bp1, Dlg4, Bloc1s6, Gga1, Wdr19

Genes annotated directly: involved in, IEA; ISO (7):
- Rab38 (RAB38, member RAS oncogene family)
- Prkaa1 (protein kinase AMP-activated catalytic subunit alpha 1)
- Abhd17a (abhydrolase domain containing 17A, depalmitoylase)
- Ap3d1 (adaptor related protein complex 3 subunit delta 1)
- Sh3pxd2b (SH3 and PX domains 2B)
- Ano1 (anoctamin 1)
- Rab29 (RAB29, member RAS oncogene family)

Genes annotated directly: acts upstream of or within, ISO (4):
Ager, Cln3, Jsrp1, Large1

Genes annotated directly: involved in, ISO (5):
Ap3b1, Cpe, Fermt2, Hgs, Rragc

Genes annotated directly: involved in, ISS; ISO (6):
Capn3, Pacsin1, Zdhhc15, Lamtor1l1, Lamtor1, Rraga

Identifier: GO:0072657
Synonyms: protein localisation in membrane; protein localization in membrane
Parent terms: is a intracellular protein localization; is a localization within membrane
Child terms with annotated genes: protein localization to nuclear inner membrane (4); receptor clustering (62); protein import into peroxisome membrane (6); maintenance of protein location in membrane (3); protein localization to plasma membrane (213); guanylate kinase-associated protein clustering (2); postsynaptic density protein 95 clustering (7); neurotransmitter receptor transport to plasma membrane (26); protein localization to membrane raft (13); protein localization to Golgi membrane (6); protein localization to basolateral plasma membrane (3); protein localization to ciliary membrane (16); protein localization to postsynaptic membrane (53); protein localization to vacuolar membrane (1); protein localization to cleavage furrow (3); alpha helical protein insertion into mitochondrial outer membrane (3)
